Gene set: negative regulation of apoptotic process (GO:0043066)
Species: Caenorhabditis elegans
Database: WormEnrichr library GO Biological Process AutoRIF Predicted zscore
Set type: genes predicted for the term from their co-expression with genes already linked to it

Genes (200):
T13F2.6, osta-3, cdc-42, chl-1, mbk-2, chs-1, F54B11.5, car-1, rskn-1, par-3, spn-4, ing-3, eipr-1, aipr-1, egg-1, xnd-1, mex-1, nhr-274, sqv-5, spe-39, dbn-1, memi-3, syx-18, F53C11.5, hxk-1,
pqn-59, hmg-20, rev-3, C27C12.3, nhr-66, M106.2, gfat-1, memi-2, ehs-1, C06A5.8, clk-2, kin-4, T01C3.3, puf-3, F55A11.7, num-1, pup-2, F54D11.3, F13B12.6, daz-1, Y45G5AM.9, ZK813.1, perm-2, C33A11.2, F19B10.5,
ikke-1, Y73B3A.1, F31F6.1, lip-1, rlbp-1, cyld-1, unc-71, F41H10.3, rfip-2, F43D2.2, dab-1, set-14, mex-5, C06A5.3, K09E3.7, pdzd-8, chin-1, cpg-3, gyg-2, puf-6, cbd-1, rog-1, C16C10.1, lat-1, parp-1,
W08F4.3, ule-1, Y75B12B.1, vab-1, ZK616.5, cpg-1, gla-3, F58B3.6, bath-44, R02F2.4, gln-5, sup-17, haps-1, srdf-3, acs-13, skn-1, sel-11, fbxa-153, acs-4, D2096.12, M01B12.4, mtm-9, ubxn-1, npp-9, gfat-2,
plin-1, cpar-1, neg-1, Y48G1C.12, rml-1, cey-2, plp-1, sqv-2, ima-2, wee-1.3, pod-1, mesp-1, puf-5, cyp-31A2, C16C8.12, R04D3.3, cdc-48.1, lst-4, egg-4, ooc-3, C50B6.3, K10C3.4, bath-40, C27D9.1, F12A10.8,
tdc-1, F56C9.10, allo-1, sqv-7, ZC266.1, C01F1.6, ctns-1, W05F2.3, inx-22, abi-1, egl-27, memi-1, perm-4, nos-1, atf-7, ppm-1.A, egg-2, lin-45, B0432.8, F17E9.2, zyg-11, tex-2, sel-5, tbc-20, gldi-5,
npp-7, cbpl-1, F27D4.7, rnp-8, Y48G1A.2, C25A11.10, pho-5, M02B7.2, slfl-5, Y25C1A.14, puf-11, sqv-1, lin-23, nhr-20, W06B4.1, syx-17, rme-2, mig-22, marc-3, zipt-11, C15C8.4, cpg-2, samp-1, ippk-1, sip-1,
egg-3, K04C1.5, T24D1.3, gras-1, kca-1, oops-1, wdr-5.3, B0513.4, F35C11.5, Y39G10AR.9, T23B12.6, try-14, ptc-1, T28B11.1, C50E3.5, C50E3.11, D1044.6, cye-1, tbx-36, wip-1, dgtr-1, apx-1, cpn-1, nfx-1, oma-2
